# endolysosome membrane

Organism: Mus musculus
Source: Gene Ontology annotations
Aspect: cellular component
Evidence codes: IDA direct assay; IEA electronic annotation; ISO sequence orthology; ISS sequence or structural similarity

The lipid bilayer surrounding an endolysosome. An endolysosome is a transient hybrid organelle formed by fusion of a late endosome with a lysosome.

Genes annotated directly (8):
- Slc15a4 (solute carrier family 15, member 4): located in, ISS; IEA; ISO
- Sting1 (stimulator of interferon response cGAMP interactor 1): is active in, IEA; ISO
- Tpcn2 (two pore segment channel 2): located in, ISS; IEA; ISO
- Atg16l1 (autophagy related 16 like 1): is active in, ISS; IEA; ISO
- Tasl (TLR adaptor interacting with endolysosomal SLC15A4): located in, ISS; IEA; ISO
- Clec16a (C-type lectin domain family 16, member A): located in, IDA PMID:24949970
- Rnf167 (ring finger protein 167): is active in, ISS; IEA; ISO
- Abcb6 (ATP-binding cassette, sub-family B member 6): located in, ISS; ISO; IEA

Identifier: GO:0036020
Synonyms: endolysosomal membrane
Parent terms: is a lysosomal membrane; is a endosome membrane; part of endolysosome
